Organism: Caenorhabditis elegans
Source: WormEnrichr library GO Biological Process AutoRIF
Set type: genes linked to the term through PubMed papers that mention both

Genes (20):
- ani-1 (Anillin-like protein 1)
- B0280.11 (Putative tyrosine-protein phosphatase B0280.11)
- igdb-2 (Ig-like and fibronectin type-III domain-containing protein 2)
- let-502 (Rho-associated protein kinase let-502)
- mlc-4 (Myosin regulatory light chain)
- mlc-5 (Myosin-2 essential light chain)
- mrck-1 (Serine/threonine-protein kinase mrck-1;non-specific serine/threonine protein kinase)
- myo-1 (Myosin-1)
- myo-3 (Myosin-3)
- nmy-2 (Myosin-11)
- pak-1 (Serine/threonine-protein kinase pak-1)
- pat-10 (EF-hand domain-containing protein)
- unc-15 (Paramyosin)
- unc-22 (Twitchin;non-specific serine/threonine protein kinase)
- unc-27 (Troponin I 2)
- unc-45 (UNC-45/Cro1/She4 central domain-containing protein)
- unc-54 (Myosin-4)
- unc-60 (Actin-depolymerizing factor 2)
- unc-82 (Protein kinase domain-containing protein)
- unc-87 (Protein unc-87)

Gene set: myosin filament assembly (GO:0031034)
